Organism: Homo sapiens
Source: Harmonizome dataset GAD Gene-Disease Associations
Set type: disease
Association: gene-disease associations curated from genetic association studies
Measurement: genetic association by data aggregation from genome-wide association and other genetic association studies

Genes (7):
- COMT (catechol-O-methyltransferase)
- DRD2 (dopamine receptor D2)
- MME (membrane metalloendopeptidase)
- PLXNA2 (plexin A2)
- RGS2 (regulator of G protein signaling 2)
- SLC6A3 (solute carrier family 6 member 3)
- SLC6A4 (solute carrier family 6 member 4)

Gene set: anxiety
Apprehension of danger and dread accompanied by restlessness, tension, tachycardia, and dyspnea unattached to a clearly identifiable stimulus. (Experimental Factor Ontology, EFO_0005230)
